steroid 7-alpha-hydroxylase activity
Canis lupus familiaris, Gene Ontology annotations

Catalysis of the reaction: a steroid + AH2 + O2 = 7-alpha-hydroxysteroid + H2O.

Identifier: GO:0008387
Parent terms: is a steroid hydroxylase activity; is a oxidoreductase activity, acting on paired donors, with incorporation or reduction of molecular oxygen
Child terms with annotated genes: cholesterol 7-alpha-monooxygenase activity (1); oxysterol 7-alpha-hydroxylase activity (2); 24S-hydroxycholesterol 7-alpha-hydroxylase activity (1); 25-hydroxycholesterol 7-alpha-hydroxylase activity (1)
Aspect: molecular function
Evidence codes: IEA electronic annotation

Genes annotated directly (1):
- CYP39A1 (cytochrome P450 family 39 subfamily A member 1): enables, IEA

Further genes annotated to more specific terms (2):
- CYP7B1 (cytochrome P450 family 7 subfamily B member 1)
- CYP7A1 (cytochrome P450 family 7 subfamily A member 1)
